# CD4+ Central Memory T 3 CL0000897

Organism: Homo sapiens
Source: Enrichr library Azimuth Cell Types 2021
Set type: marker genes of a cell type
Resource: https://azimuth.hubmapconsortium.org/

Genes (10):
- PDE4D (phosphodiesterase 4D)
- TNFRSF4 (TNF receptor superfamily member 4)
- AQP3 (aquaporin 3 (Gill blood group))
- S100A4 (S100 calcium binding protein A4)
- TOB1 (transducer of ERBB2, 1)
- IL32 (interleukin 32)
- ITGB1 (integrin subunit beta 1)
- LTB (lymphotoxin beta)
- IL7R (interleukin 7 receptor)
- HOPX (HOP homeobox)
